microRNA set: GO0060325 face morphogenesis
Species: Rattus norvegicus
Database: miEAA, miRWalk GO mature

microRNAs (2):
rno-miR-133a-3p, rno-miR-29b-3p
